# fatty acid beta-oxidation using acyl-CoA dehydrogenase (GO:0033539)

Organism: Caenorhabditis elegans
Source: WormEnrichr library Coexpression Predicted GO Biological Process 2018
Set type: genes predicted for the term from their co-expression with genes already linked to it

Genes (199):
F56F10.1, srdh-1, fce-1, hpd-1, pmt-2, vha-4, elo-6, pcp-2, ctsa-2, gsnl-1, gta-1, atad-3, vha-20, nspg-6, pmt-1, haf-9, nkb-3, trak-1, bckd-1B, K02G10.5, pgp-3, gpd-2, dhs-28, zipt-13, cpz-2,
gob-1, acox-1.1, mdh-1, gly-5, abce-1, sptl-1, sqt-1, haf-4, Y47G6A.19, nas-37, strt-10, bcat-1, pcp-4, gba-1, nhx-2, asb-2, ahcy-1, ctsa-1.2, dpyd-1, gon-1, nhr-80, rol-6, klf-1, mlt-7, lonp-2,
inx-16, elo-3, elo-1, B0395.3, ptr-1, dpy-4, cpna-1, Y38F2AR.12, let-754, acaa-2, aat-4, acl-7, asp-2, ZC434.9, F32H5.1, mlc-1, hphd-1, K12H4.7, bar-1, ldp-1, gcp-2.1, cpt-2, aman-3, tufm-1, act-5,
pept-1, bas-1, nhx-9, hacl-1, K02F3.2, tpi-1, lon-3, prdh-1, aagr-2, amt-4, erm-1, sqt-2, zipt-2.1, nekl-3, R07E3.1, him-4, dpy-8, coq-8, daf-22, T16G12.1, nduf-9, itr-1, mrp-3, abt-4, adt-2,
smp-2, elo-5, grd-5, elo-2, catp-5, ctl-2, asp-3, vha-12, C31H5.6, vha-16, Y32F6A.4, pcp-3, srf-3, C14H10.3, ctsa-1.1, rpl-6, bli-3, C05C8.7, fshr-1, C45E5.1, alp-1, lev-11, asp-5, cyp-35A2, abhd-3.2,
copg-1, nuo-5, aagr-1, dpy-5, cpr-5, acox-1.2, F35C8.5, sma-5, acox-3, vha-5, C38H2.2, AC3.5, ptr-18, C01B10.3, ech-5, unc-54, gba-4, pcp-1, gas-1, kat-1, tdo-2, catp-7, dhcr-24, nhx-8, hyl-2,
R102.4, pbo-4, kcc-1, cyc-1, B0303.11, spl-1, dpy-13, sdha-1, csq-1, tmem-135, acs-1, T04B8.5, Y47G6A.5, eelo-2, daf-9, cyp-33C9, C18B2.5, nep-2, fozi-1, Y32F6B.1, unc-27, ltah-1.2, Y16B4A.2, cpr-4, cnnm-2,
ctsa-3.1, C26B9.5, mxl-3, gtl-1, F09E5.3, mppa-1, Y7A5A.1, oatr-1, tnt-2, acox-1.4, got-1.2, asg-2, apy-1, cept-1, haao-1, mans-2, fbl-1, unc-52, acly-1, vha-6, rhr-1, slc-36.2, acox-1.6, fut-8
